# negative regulation of nuclear-transcribed mRNA catabolic process, nonsense-mediated decay

Organism: Rattus norvegicus
Source: Gene Ontology annotations
Aspect: biological process
Evidence codes: IEA electronic annotation; ISO sequence orthology; ISS sequence or structural similarity

Any process that stops, prevents or reduces the frequency, rate or extent of nuclear-transcribed mRNA catabolic process, nonsense-mediated decay.

Genes annotated directly (5):
- Dhx34 (DExH-box helicase 34): involved in, IEA; ISO
- Nbas (NBAS subunit of NRZ tethering complex): involved in, IEA; ISO
- Pabpc1 (poly(A) binding protein, cytoplasmic 1): involved in, ISS; ISO
- Secisbp2 (SECIS binding protein 2): acts upstream of or within, ISO
- Upf3a (UPF3A, regulator of nonsense mediated mRNA decay): involved in, IEA; ISO

Genes annotated directly: involved in, ISO (4):
- Hnrnpab (heterogeneous nuclear ribonucleoprotein A/B)
- A1cf (APOBEC1 complementation factor)
- Apobec1 (apolipoprotein B mRNA editing enzyme catalytic subunit 1)
- Syncrip (synaptotagmin binding, cytoplasmic RNA interacting protein)

Identifier: GO:2000623
Synonyms: negative regulation of mRNA breakdown, nonsense-mediated decay; negative regulation of mRNA catabolic process, nonsense-mediated; negative regulation of mRNA catabolism, nonsense-mediated; negative regulation of mRNA degradation, nonsense-mediated decay; negative regulation of nonsense-mediated mRNA decay; negative regulation of nuclear mRNA catabolic process, nonsense-mediated decay
Parent terms: is a negative regulation of mRNA catabolic process; is a regulation of nuclear-transcribed mRNA catabolic process, nonsense-mediated decay
Regulates: negatively regulates nuclear-transcribed mRNA catabolic process, nonsense-mediated decay
